20521089-SuppTable1b
Homo sapiens, Enrichr library GeneSigDB

Study: PMID:20521089
Set type: gene signatures transcribed from tables of published papers
Resource: https://pubmed.ncbi.nlm.nih.gov/22110038/

Genes (11):
CD24P4, CDH1, CLDN1, CLDN4, CLDN7, JUP, KRT18, KRT8, PKP3, SMAD7, TJP1
